Organism: Homo sapiens
Source: Harmonizome dataset Reactome Pathways
Set type: pathway
Association: protein-pathway associations from curated pathways
Measurement: association by literature curation

Genes (34):
- ATP6V0A1 (ATPase H+ transporting V0 subunit a1)
- ATP6V0A2 (ATPase H+ transporting V0 subunit a2)
- ATP6V0A4 (ATPase H+ transporting V0 subunit a4)
- ATP6V0B (ATPase H+ transporting V0 subunit b)
- ATP6V0C (ATPase H+ transporting V0 subunit c)
- ATP6V0D1 (ATPase H+ transporting V0 subunit d1)
- ATP6V0D2 (ATPase H+ transporting V0 subunit d2)
- ATP6V0E1 (ATPase H+ transporting V0 subunit e1)
- ATP6V0E2 (ATPase H+ transporting V0 subunit e2)
- ATP6V1A (ATPase H+ transporting V1 subunit A)
- ATP6V1B1 (ATPase H+ transporting V1 subunit B1)
- ATP6V1B2 (ATPase H+ transporting V1 subunit B2)
- ATP6V1C1 (ATPase H+ transporting V1 subunit C1)
- ATP6V1C2 (ATPase H+ transporting V1 subunit C2)
- ATP6V1D (ATPase H+ transporting V1 subunit D)
- ATP6V1E1 (ATPase H+ transporting V1 subunit E1)
- ATP6V1E2 (ATPase H+ transporting V1 subunit E2)
- ATP6V1F (ATPase H+ transporting V1 subunit F)
- ATP6V1G1 (ATPase H+ transporting V1 subunit G1)
- ATP6V1G2 (ATPase H+ transporting V1 subunit G2)
- ATP6V1G3 (ATPase H+ transporting V1 subunit G3)
- ATP6V1H (ATPase H+ transporting V1 subunit H)
- CAMP (cathelicidin antimicrobial peptide)
- CYBA (cytochrome b-245 alpha chain)
- CYBB (cytochrome b-245 beta chain)
- LTF (lactotransferrin)
- NCF1 (neutrophil cytosolic factor 1)
- NCF2 (neutrophil cytosolic factor 2)
- NCF4 (neutrophil cytosolic factor 4)
- NOS1 (nitric oxide synthase 1)
- NOS2 (nitric oxide synthase 2)
- NOS3 (nitric oxide synthase 3)
- SLC11A1 (solute carrier family 11 member 1)
- TCIRG1 (T cell immune regulator 1, ATPase H+ transporting V0 subunit a3)

Gene set: Phagosomal maturation (early endosomal stage)
